Gene set: CBX3 (part 3 of 4)
Species: Homo sapiens
Database: Harmonizome dataset ENCODE Transcription Factor Targets
Description: chromobox homolog 3. At the nuclear envelope, the nuclear lamina and heterochromatin are adjacent to the inner nuclear membrane. The protein encoded by this gene binds DNA and is a component of heterochromatin. This protein also can bind lamin B receptor, an integral membrane protein found in the inner nuclear membrane. The dual binding functions of the encoded protein may explain the association of heterochromatin with the inner nuclear membrane. This protein binds histone H3 tails methylated at Lys-9 sites. This protein is also recruited to sites of ultraviolet-induced DNA damage and double-strand breaks. Two transcript variants encoding the same protein but differing in the 5' UTR, have been found for this gene.[provided by RefSeq, Mar 2011] (NCBI Entrez Gene Database, 11335)
Link: http://www.ncbi.nlm.nih.gov/gene/11335
Set type: transcription factor
Association: target gene-transcription factor associations by binding of transcription factor near transcription start site of gene
Measurement: transcription factor DNA-binding by ChIP-seq

Genes, continued:
TNNC1, MIR3646, NLRX1, BCAS4, HSPD1, RPS9, HLA-E, OPN3, CWC15, PPP1R3F, RPS21, MIR1976, SNAR-A5, JPT1, MOB4, CDIP1, INO80C, EFR3A, IFNGR1, SLC4A2, GNAL, NMNAT3, PSMG3, SNHG20, RBAK,
CMTM3, PHETA1, H3C13, FRAT2, OTULINL, SNX2, PPP3CA, SBF2, LOC100133315, ACTB, OR51T1, HDGFL2, KBTBD6, MARCHF8, FBXO46, SPTLC1, KLC2, THSD1P1, PGM2, PARP16, MPG, FGF5, DUSP19, BLTP2, CCDC50,
LOC100287944, REXO2, ATP6V0A2, RBM18, TRPT1, TIA1, B2M, NBR1, SSBP3, IQGAP3, OTUD4, TRMO, NEMP2, NICOL1, DEK, MYB, RNF19A, MBTPS1, UBA52, LOC100287015, HERC2, GBF1, NUDT6, KPNA5, GPR137,
ERCC5, DBI, RUVBL2, NIPSNAP3B, PLEKHM3, LUC7L2, TMEM260, OSGIN1, COX5B, EIF3IP1, ERAP1, PRMT2, APOLD1, PRADC1, ACVR2A, PGRMC2, EIF2S2, COLGALT1, ANAPC4, SKP1, SLAMF9, RNGTT, PLEKHA8P1, MVD, NUDT5,
LOC100192426, DAD1, GABRE, KRTAP19-5, CCDC83, SRXN1, ITPKA, FNDC8, CCNG1, SNRNP70, SNRK, PCP4L1, FBXW2, PYCR3, RRP12, LINC00029, SLC43A2, JMJD8, FANCM, RNASEH2A, THRSP, EEA1, CCNB1, IRAG2, SRSF9,
TBL1X, DENND1A, APLNR, CCDC144CP, RFT1, NEURL2, TYW3, LINC01011, SNORD28, RNF121, ITGB1BP1, KCNJ4, IDUA, BLOC1S3, KRTAP13-2, SLC39A10, GGA1, CTCF, OR2AT4, RPS3A, SFT2D1, IL11, CDC14A, ENSA, NOC3L,
MIR3655, NADK2, PAX4, GSTZ1, LINC00235, IRF2BPL, GPATCH4, UBE2H, RHOG, LOC100130691, MTHFD1, NACC2, ALG9, PREPL, DYNC1I1, LYPD6, RGS2, TAGLN2, RPS16, PLAG1, TESK1, MOGS, LOC100129520, CFAP97, FXYD5,
GPCPD1, CDC23, FAM120A, SLC25A22, TRIM28, SF3A2, PRR14, OXLD1, RAB4B-EGLN2, SIPA1, KCTD21, CSTB, L3HYPDH, MRPL38, PARK7, SIRAL1, CACNG5, STX16-NPEPL1, NRROS, CD247, PITPNA, ABCB10, CLYBL, KLHL17, FANCF,
ISX, JMJD7, DNAJC22, ITGA4, SNORA11B, TMEM150A, NKRF, TYW5, SDE2, CSRNP1, SCGB1C1, TMEM45B, CERS4, IGFLR1, MIR4729, HTR1A, GAPDH, GPALPP1, UBR3, RBM48, COL14A1, SPOCD1, ATP7A, GCHFR, JPX,
JADE1, SUPT7L, SYT11, OPHN1, SNORD26, FXYD7, SRR, EMD, MRPL3, INTS11, SRPRA, PPIB, MAP7D1, ARL17A, NDUFA6, SNRNP27, HSPB2-C11orf52, IER2, CISH, H2AC17, TBC1D31, HJURP, DUSP4, LRRC41, NFIX,
ASB7, NDUFB2, PLSCR1, CC2D1A, AP1G1, SNN, APMAP, MED13, EIF4B, EMID1, POLR2E, BLZF1, SPMIP6, CPSF6, TBX3, HTR1D, FAM78B, SPMIP4, MYO18A, HINT3, ALG6, SLC39A6, SPAG9, MLH3, PNMT,
ARRDC2, C1orf52, FMNL2, H4C12, TLCD4, GPN1, HMBOX1, LACTB2, TPTE2P6, RIOX2, NGRN, RTL8C, KDM4D, SCARNA22, PSD4, SMCO1, DCLRE1B, DEPDC4, RPS20, MPHOSPH10, OSTM1, TIMM23, COPS5, TRANK1, IDS,
APPL1, MROH7, SERTAD2, SGSM3, THAP7-AS1, HBB, RIMKLB, F2R, LOC100129046, MTNAP1, SLC33A1, SLC35G2, EXOC8, COPG2, HIGD2B, SLC22A20P, SNAR-A12, DRAM1, FAM3A, MRPL11, MIDEAS, TGFBRAP1, HYAL3, RND3, DHX38,
THAP12, CMPK1, ADAD2, LOC648987, SPAST, GLTPD2, PLCD1, LUZP6, EEFSEC, MARCKS, CAMTA1, CDK9, STX12, RHOV, PEX6, CDC20, PGGHG, NDUFS3, ASCC1, MOB1A, ACADM, C20orf96, IFT88, PSMA5, ANGPTL6,
STRIP2, NFYC, CNOT6L, PLAUR, REX1BD, NUP62, TXNDC12, RBM39, ERBB3, CLCF1, SLC7A6OS, TRPM4, DLEU1, RNFT2, ITM2C, CIRSR, FBXL4, OAZ1, COQ4, DFFB, COX6B1, MIR3180-2, PDCD5, SYNGR2, RASIP1,
SLC27A4, SNORD38A, GTF3C5, LOC100505715, PTPRVP, RSPRY1, PAXX, KIF18B, GJC3, OBI1, TGIF2, SNORD36C, SEMA4B, ATL3, CELSR2, ENOX2, ERCC6, STRBP, IFRD1, CPT1A, APH1A, LEMD3, JUNB, TMEM209, SLC22A4,
IMMP1L, SCAMP5, SUPT5H, UBE2R2, PUS10, DTNB, PPIE, MRPL28, SNAR-A10, MFGE8, EHD1, PCGF5, GDE1, RNF26, LIX1L, ACCS, LINC00471, CD302, ARL6IP5, CCR10, LHB, RRAD, ATP6V1C1, TTC1, EXD2,
CAMTA2, EMC6, PNPT1, ANG, PLA2G12A, PSME3, MRPL49, CIB1, IRF7, PDCD7, H3-3B, CHRM1, ICAM5, UBAC2-AS1, PSG9, LRRC42, FBXW11, NTPCR, POLR2H, RPS6KB1, ANXA4, PAQR4, CMC4, MIRLET7A2, MRPL32,
ANKRD16, PIGU, KHK, OR4K17, AMER1, S1PR4, TMEM14B, NOPCHAP1, SCFD2, INPP4A, NXPE3, FLJ44511, CRYAB, STIL, HNRNPA3, CTCFL, PER3, AP2B1, POLR1B, RAF1, DCTD, PIP4P1, CNBP, RPS29, GGTLC2,
MCL1, HEBP2, COX19, SCFD1, BRWD1, STX11, POC1A, LRFN1, OR4K14, CCNDBP1, LSM14B, RGS14, TAS2R16, RANBP2, ADAM15, COBLL1, GPR37, NXF3, RAB3IP, EIF4G2, COPS3, SDCBP, SKAP2, HOXD8, MAGEA1,
POLD2, LINC00526, PMM2, MIR145, SULT2B1, AIMP1, PPFIA3, TIMELESS, SRSF6, TERF2, NPPA-AS1, DDX50, DMTN, CNP, AFG1L, SUSD1, SHLD2, TMEM222, SYF2, PIWIL4, GADD45A, GANC, SNORD54, SMN2, GLYCTK,
GPATCH2, METTL4, TMEFF1, BTAF1, NANP, SSRP1, RFXAP, MIR632, ING3, PEAK3, CXCL8, BAGE2, CANT1, MICAL3, MAP4K1, PDXP, PALD1, FUNDC2P2, AP4B1, KRTAP19-4, LOC113230, SLX9, NRSN2, CTIF, AKR1B1,
TOMM5, DHX58, BBS12, HDDC3, MAFF, FANCC, PHAX, BMP2K, GRK6, CCDC137, SNAR-B2, CAMSAP1, GEMIN4, COXFA4L2, HYCC2, CFAP157, MIR369, NCLN, CEBPZ, STPG2, HNRNPDL, MEGF9, LOC257396, CIC, TNRC18,
ARID3A, PCK1, C14orf180, CEP85, ARHGAP30, CUTC, A2ML1, CCDC106, KRTAP6-1, MTRFR, MSH4, TRAPPC4, ATG12, TP53BP2, SNRNP25, CD40, MCM7, GINM1, NARF, FKBP9, ABCF2, RDH14, RPL17-C18orf32, LRP11, COMMD9,
SHD, RNF19B, KRAS, H2AC1, ANKRD40, PON3, KCNJ3, FCRLB, GMEB2, NDUFA5, LSM10, GJD3, HSD17B1, LLPH, FAAH, ECI1, DRC10, NOL9, PYDC1, SLC35E4, POLB, EIF4EBP3, ATXN7L1, ADAM8, FHIP2A,
PPP1R7, SLFN13, TBXAS1, SLC23A1, CCT7, LOC645166, CUL7, CHRNB4, MIEF1, NECAP1, CARMIL1, KCNH4, LOC284865, LARS2, MTCH1, H4C8, LINC00221, CROT, RPL22, GALNT13, MPND, DFFA, MAD2L1, DNAJC7, MTRF1L,
MGST2, TRIM65, LEPROT, PLEKHD1, LY6S-AS1, ALG10B, FBXO4, MRPL51, HBEGF, DIRAS1, ATP11A, LIPT2, SZRD1, KISS1R, LRRC37A5P, MCTS1, KBTBD3, RTEL1-TNFRSF6B, C12orf43, MXD3, LIAS, PRMT6, DNTTIP1, MRPL46, HASPIN,
ATF2, STXBP1, TP53TG3C, TMEM17, NOP14, MRPS2, BCKDHB, TRMT44, BNIP2, TXLNG, INPP1, TMX2, SLC34A1, ARL2-SNX15, CD63, TPP1, RCHY1, AQP2, TRIM7, TECR, PDK3, AP2A1, HPS1, DDX23, DRAM2,
NBPF1, SLC43A3, RSL24D1, MED14, CUEDC2, ANXA2, PPP6R3, BMPR1A, MIR3918, SPATA12, DET1, KLHDC4, TRAFD1, RHOBTB3, GUSB, TANGO6, RPL23A, BLOC1S5-TXNDC5, CASC3, CCDC97, ACOX3, TBPL1, NUP42, SAC3D1, CCDC6,
ATG2A, PPP1R3E, TM9SF2, CRK, FNDC1, UBXN6, NMRAL1, MIR4280, MEX3C, IMP3, TOR1AIP1, SCRT2, FOXN2, CEP164, LETMD1, PSMG4, LOC439994, LOC100131691, UBE2E1, NAPRT, TBC1D19, ING1, PCNA, AIFM1, RBL2,
PAXBP1-AS1, FMO4, CBX4, PODNL1, SNRPN, IFNAR1, CAMKK1, MED24, AKAP8, NNMT, ORC4, PPM1B, GAB1, HIRA, PGAP3, NUDT21, PIMREG, IFT172, TMEM42, CYP46A1, FAM111A, ALS2, DCTN1, RIC8A, KIAA0319,
ATP8B4, RASSF3, SNX32, PTPN9, COA7, DIMT1, CYFIP1, SNX33, CDCA3, HSPA2, HAUS3, MAPKAPK3, TRAPPC11, LOC145783, FLJ36777, HEATR5A, SLX1B-SULT1A4, FBXO5, RND2, DHX9, PTGS2, PARP14, LIPT1, MIR3190, RAB11B,
NOCT, FBXO8, WASHC4, C2CD4A, RBP7, ABCA7, MRPL47, GPR107, EPS8L2, RNU12, PCYOX1L, FSD1L, SLC9A1, NPPB, FANCE, ACAT2, MYBBP1A, MIR611, B4GALT4, RABGAP1L, FLJ22184, PPP1R14B, ATP6V1E1, MIR658, PKP3,
MIR4453, C14orf119, ELOVL5, TRIM8, LOC100132741, TMEM198, RASGRP2, PI4K2B, FLT3LG, MIR1238, SLX1A, NME7, DDX55, IRGM, PBX2, NRGN, HDDC2, GSTK1, RIMBP3C, PPCDC, AFMID, CCNT1, FASTKD5, HLX, UBOX5,
TOR1AIP2, RTN4IP1, TSPYL2, BLM, MDH1B, TMEM44, MLNR, DHTKD1, RHBDD1, CRBN, SLC9A3-OT1, KCTD18, FKBP10, KRABD3, SLC27A2, COX7B, GFAP, SPINT1, TLN1, RDH11, PRICKLE3, BAHCC1, ACAA1, ASF1B, PPP1R35,
MATN4, BCL3, CNN2, HPS5, NFE2L2, TMEM38A, MED13L, THUMPD1, FLACC1, STAG3L3, MIR942, FGF13, LDAF1, DDX11L9, PRPSAP2, RACGAP1, AMDHD2, IDH2, PRSS21, MIR1247, TOB1, GOSR1, TUBGCP6, MORC1, HPS6,
SYNGR4, NDUFAF6, KCNT1, TRPV2, MUS81, MAT2A, C5orf63, HNRNPK, DKFZp434L192, CLK4, LOC100506730, SS18, OR4S1, SNX3, CLCC1, LINC00265, FAM131A, CLNS1A, PDCD6IP, ITGB8, CDK1, SLC38A8, PPFIA1, CFAP206, DCK,
FKTN, SIAH2, EIF3CL, CAGE1, RBM45, CALM3, PIK3R1, CYTOR, CALCRL, KDM4A, FMO5, CCDC71, GLE1, IQCF1, ACOT13, ATP9B, TTC14, PCYT1A, MIB2, SLC5A3, PCMT1, EDEM3, BATF3, DEPDC5, TMEM41B,
C1orf216, TNK1, HTR6, MIR3654, TGFBR2, MAD2L1BP, ERI1, TBC1D23, LARP4, FBXW7, ATM, FOXA2, ADGRF3, RPP40, CCNF, SNORD115-2, TMEM179, ABCB9, PRSS16, NXT2, APOA5, PHKB, EED, TLN2, POLR3C,
EEF2, ST3GAL3, SMUG1, AIP, TOP1, NPNT, CALCOCO2, MTBP, RUSC2, CCNH, EPHX2, PLEKHG2, ICE2, MST1R, KIF2B, MIR4732, FAM225B, MFSD1, TRAK1, SUPT4H1, BAGE4, C11orf71, LOC440117, H2AC15, SNORD104,
KCNN4, LRATD2, RSRC1, JMJD7-PLA2G4B, CLIP1, NSUN3, PROSER1, TMEM217, SYDE2, GCSH, KLF4, ATP5PF, SLC41A1, PUS7, CREBZF, MAP1LC3B, ABHD17B, LTBP3, MIR372, COL26A1, ILKAP, MRPL42, SLC30A9, DNM3, TGFB3,
PPP2R3C, ANTXR2, CNIH4, PIGV, TMEM140, SGO2, LRP8, GDF2, TTC21B, NUCB1, H2AC25, RANBP1, DDX56, KHDC1L, EXOC4, SREK1, CDKL4, CSTF3, TNC, TTC3, HACL1, PRPF40B, ACBD4, FKBP14, SYT10,
H2AC16, OR2A14, B3GNT2, MRTO4, AK4, SRCAP, PTPRN2, MINDY4, SLC2A4, CENPL, LSM1, IRF2BP2, COX7C, GPBP1, GPR3, MIR1257, ACTN3, ELMOD3, SPACA6, DDI2, P3H1, LRPPRC, MAD2L2, UBC, LOC389247,
ITGB1, COX7A2L, STK38, TSKS, INO80B-WBP1, PCLAF, MIR301A, IMPDH1, PRKAB2, TLL2, RAB5IF, MBOAT1, MIR4756, ACYP2, ADAMTS14, CLIC3, WHRN, PAK4, EAF1, TTBK2, MRPL21, CMSS1, PIK3CG, FAM120AOS, MRPL45P2,
PEX12, LOC100190940, AVEN, ILF3, TXNDC9, ITSN1, KASH5, BARHL1, R3HDM4, CYTH2, SCYL3, BMS1P4, DTL, FZD1, TEKT4, LCP2, LOC100132077, MCUB, SNHG10, ERRFI1, MAGEA2, DNAAF2, FOXRED1, RAB26, NUSAP1,
MIR4664, NCOA5, OSBP, ASAP3, FAM161A, MIR1306, CHMP4C, SCARNA16, GATA1, ANKRD11, CPPED1, FRMD8, CYP19A1, TRIM6-TRIM34, PAN3, PRDM1, DIPK2A, NMD3, ARC, TSC2, NAA15, DCAF8L1, PSMA8, NDUFS2, TEX2,
OR8G2P, NDUFV3, ACOT7, PLEKHO2, SFR1, LAMTOR4, PRKX, INCA1, RASA4CP, EHF, GNB1L, CEACAM5, RFXANK, PTGR1, EZR, MIR3675, TMEM192, CHEK2P2, POLE3, POLR1E, FBXL8, NOM1, MICOS10, HIPK2, PTAR1,
DEF8, NR0B2, E2F5, PHF7, LKAAEAR1, PPM1E, ACAD8, H2AC13, C2CD2L, JRK, EPCIP-AS1, TANGO2, EIF2S3, QTRT1, GOLGA4, MAGEA10, AGBL3, PHF5A, REEP4, POTEF, DLST, KRTAP11-1, COMT, GTF2E2, CLPS,
LMOD1, KIFC3, GPAM, CNKSR3, ARG2, RAP1GAP, NOP2, NPLOC4, CCT6A2P, SLC25A1, LNPK, CCDC18, HSP90B1, RPS24, CRISP2, TMEM184C, HNRNPUL2-BSCL2, EIF4A3, CCDC28A, RPA2, UQCC5, CLCN6, AGO2, LINC00239, SPATA2,
TCERG1, SNRNP40, COQ10A, OSGEP, SNHG11, GET4, RCSD1, RELT, MCM10, TMEM185B, PSMD11, LMNB2, RWDD3, MYH7B, IFI30, PLPP5, GABPA, OAS3, SLC25A35, KCNH2, ACTR1B, ATP6V0C, MOSPD2, PROCA1, NEUROG2,
NUP37, RMND5A, NLRP4, GCA, OTULIN, SUV39H1, BECN1, ARL15, RNF123, TRIP6, SOD2, PPP3CA-DT, HIF1AN, SETD5, RTF2, DPH2, SERPINI1, NOA1, TMEM263, NTRK1, SNX18, REPIN1, LHFPL5, MIR4799, HCG25,
APAF1, PPM1K, NPAP1, GPR157, MPV17L2, DDX10, HES6, SMAP2, ARHGEF16, TUBB2A, MIF4GD, RPL7A, SPINDOC, TARS1, ATP1B3, FKBP4, DSN1, THAP10, ERCC4, ESRRA, LRP2BP, MTIF2, IQCK, M6PR, PPIL1,
SP2, CNGA4, FRAT1, HNRNPA0, CARMN, TAF1A, DNAJC9, PRDM4, AK8, RAPGEF3, BAZ2A, HCCS, C12orf57, DZIP3, LOC645513, RRN3, PITHD1, RAVER2, KRT9, CEP192, BANP, TSTD2, COG2, SNAR-A13, SDR42E1,
COPE, NIP7, GALT, MCOLN1, TNFAIP3, CDC37L1, CHCHD3, SAMSN1, LPCAT4, LOC644656, SLC10A7, FBH1, RAB40C, GMFG, PSME3IP1, MED9, MACC1, NOL3, GADD45B, CDC42BPA, MAPK8IP2, RBMS2, RHEBL1, CAMK2G, ERCC6L2-AS1,
KNOP1, MIR1205, STRA8, GFM2, TMEM191C, MXD1, COG5, SLC25A52, ELOC, KHDC4, C3orf80, SLC36A4, ARVCF, MAPKAPK5, PLPP6, GTPBP8, TTC16, OXTR, SLC25A37, BLOC1S2, JADE2, IL27, TNFRSF9, PSMC3, LYN,
TARM1, UBE2Q1, OSGIN2, IRAK1BP1, TWNK, TBC1D10A, HSPA9, BOLA3, C3AR1, PTRHD1, SNX10, LMAN2, ALKBH5, AURKA, BMS1, COX17, NYAP1, SNUPN, SNHG5, CEP290, SLC7A5P2, ABCE1, HERPUD2, TIGD5, TUBG1,
SERBP1, FATE1, ELOF1, SLC38A12, POGLUT3, RNF146, DOK1, SLC39A11, EIF3F, RRP1B, RPL10L, MUC1, TNFRSF4, GBGT1, CENPN, HGSNAT, ADO, ANXA11, FOS, IRF2, GTF2E1, MRM3, CLPP, SLC38A7, RAB11A,
GEMIN2, PROKR1, SKP2, PCYT2, LOC554206, FAM24B-CUZD1, PRMT2IP, MED10, PIP5K1A, RD3, DPP10, VIRMA, CFAP20DC, GPR35, NDUFS5, SERPINC1, TP53RK, SELENOF, RBM43, SRSF7, EIF1, FBXO45, UBE2D3, NSMCE2, CEMP1,
CHORDC1, PUSL1, GAGE12I, ACER3, RGS10, HROB, MAP3K12, OR1J4, LOC283332, QNG1, NUP160, DMRTC2, CNTNAP2, NKIRAS1, C5orf15, ME1, EPM2AIP1, TM4SF19-DYNLT2B, JMJD1C, GLT8D1, TRMT2B, TMEM238, ELMOD2, SEC24B, PTEN,
NKAP, SMARCC2, TRIM33, ARHGAP26, CAPZA1, MIR762, NUCLEOLIN, MTF2, TBC1D7, PILRB, GPATCH8, NWD1, RFFL, MED1, MIR4740, RPRD1B, SLC16A5, DNAJB2, MIR1236, CENPC, KIF9, FAM184A, ETV2, GALNT4, GLI4,
DROSHA, MAPDA, TRAF5, SLC25A20, ABHD15, MIR9-1, CIDEC, MIR200C, PYCR1, CHRAC1, MEPCE, FKBP2, ARPC5L, ARAP1, DHPS, LOC100128682, ILF2, WASHC2A, LONRF2, KMT2C, HERC1, H6PD, MIR1253, PKP4, RNF125,
RPL26, MYL4, DNAJA2, DCDC1, FA2H, AP4E1, RFC2, PRPF3, NIPSNAP3A, HIRIP3, TRAPPC3, CHGB, ELF5, GASK1A, NAA38, SNORD18A, MADCAM1, IFT20, MIR2110, APC, CIDECP1, LOC100499194, DEGS1, MIR4435-2, HP1BP3,
LEMD2, TNIP2, DIP2B, MRPS10, ABLIM3, MIR4674, RSAD2, RASGRP4, PLK1, MIR4434, RYR1, ATP1B2, PEX39, SNAR-A9, PCDH1, MRPL54, PCDHAC2, HSF2BP, ABCA5, COX6B2, PSMC5, FAM199X, RTCA, SLC25A36, MRPL55,
SAMD11, FNBP4, NUP155, DIDO1, NR2F6, NUP88, GCAT, SMIM10, CDC27, TSEN34, RELL1, STAG3L4, AP1G2, SIRT6, PRRG2, SNORA13, CDC45, FAM234A, MIR301B, PFKM, CD47, CTSE, RRP15, INHBE, BORCS7,
SLX1B, SNAP25, POU6F1, MACIR, MADD, RAB3GAP2, PPME1, IMP4, PACS1, TUBA1C, MOCS2, CCS, DANCR, FNDC3B, COL9A2, CNOT4, LOC100506713, PIN4, FN3K, PEX3, LENG8, TMEM41A, SETX, NDC1, ILK,
MRPL10, PTPN1, DYNC1I2, HAUS8, RNF6, PCBD2, SH3YL1, SLCO3A1, SRP54, QKI, MIR19A, SPCS3, SLC66A1, NUBP1, STYK1, POT1, NDUFA7, TOX4, ACP2, ELOVL6, SLC25A28, EIF3M, RBBP7, LYSMD2, BACH1,
DAZAP2, MEMO1, BARD1, QRFP, GSTO1, MIR3652, ANGPTL4, ENG, PIH1D1, TRAF3IP2, LOC100131257, DPY19L2P2, DNAJB4, TRPC1, NAIF1, PPOX, CDK10, CCNA2, SFTPD, MIR3945, EIF4G1, RNF11, PUS1, TOP1MT, IFT57,
ANKRD13A, GUCY2EP, NOD2, FEM1B, CASP8AP2, IKBKB, GDPD3, EIF2D, ALKBH7, ERN1, PNKD, SNORD50A, ZNRD2, RAD50, ORAI1, DAAM1, ACSF2, SNX19, FAAP24, RPF1, R3HCC1, ABL1, AKT1S1, SERTAD1, MIR371B,
ATP1A1-AS1, QSER1, HUS1B, ARPC4-TTLL3, ODAD4, SLC1A7, TMEM91, APOBEC3G, SNX29, MED21, ECM1, POLR1G, LAMTOR5, STEEP1, UTP25, LUC7L3, CYLD, RAB4B, SLC3A2, LEF1, PGBD5, BCL7A, LRWD1, LOC100129518, LRIG2,
PCIF1, CELSR3, LINC00339, RAC2, NAXE, SNORA67, DVL2, DCUN1D5, C2CD5, FETUB, S100A13, PABIR3, RTTN, RABL3, GYG1, HSPG2, BLOC1S5, NUDT2, RTN4R, PSAP, MCCC2, MPV17, COIL, HSD11B1L, KCNH1,
NUP214, IDE, PTGDR2, MIR3124, MAEA, TSPAN3, NMRAL2P, TRAF6, TRMT10C, MAP3K4, NMU, TBX19, RNU6ATAC, CTNNA2, FOSB, MIR127, FAM161B, AAGAB, ATG7, ACACA, PPWD1, TOP6BL, SUPT20H, CCDC180, GP1BB,
RPS13, GSR, EMC8, HELQ, PPP6R1, SCG2, ALCAM, CNOT7, CUL3, MNAT1, SLC44A2, LOC100093631, ALOX12, LRRC8D, RHOXF2B, KCTD5, ASAP2, SGF29, STX18, MINDY1, LOC148413, SMIM7, KCNH6, KLF5, ABT1,
BAHD1, GIN1, NTHL1, PEAK1, MRPS9, BTN2A2, SLC26A1, PYROXD1, CRYL1, RASAL2, DOK3, MANEA, ARF4, SMAD3, TMEM259, LRP6, BBS9, ALDH1B1, DUS2, BCAP29, FSIP2, GUSBP3, INTS4P1, SYMPK, MECOM,
TIMM17B, MRPL50, DAPK1, SPOUT1, C8G, TYW2, DNAH14, TMEM243, FBXW9, TPTE, CDA, TLL1, DNPH1, RAB1A, EEF2K, TIMM9, MARCHF11, PMS2P5, TMEM161B, ARPC3, EIF2AK1, H2AC12, SNORA71E, MC3R, MRPS21,
CNKSR1, CTSB, SLAIN1, REEP3, STK25, NCAPG2, CLUL1, CNNM2, TMEM165, NEK7, TRNAU1AP, GNRHR2, HYPK, CATSPERG, ARL6IP4, DMWD, E2F3, ESAM, PPP2R1A, NOL8, DYRK1A, POMZP3, CALM2, TAX1BP3, LINC00200,
NOP10, TOB2, MIR345, RGL2, LYRM1, MAGEA12, ALDH9A1, RETREG3, PDSS2, HNMT, CARMIL2, SDHAP3, LRRC58, LMAN1, TMEM131, ATP6V1A, KIF5A, DPH5, TRPM7, HNRNPL, EHMT1, LOC100499489, RPS28, TDRD3, GPR15LG,
LOC100128164, SNORD32A, SLC9B1, NCOA2, TMEM158, TMEM126B, SCN1B, RPL36A-HNRNPH2, NAA35, POLR2J2, HEMGN, C18orf32, TUFM, SAP30, EXOC3L1, AK3, ATP5ME, ELL3, ARPC5, EME2, PLA2G4A, RGS6, SORBS1, GATB, LCK,
LOC441242, OR4C3, SSBP4, LOC143666, AKR7A2, MOCOS, NIPAL3, LYRM2, BDP1, GOLGA8A, ARL5B, ATF3, CACFD1, ANGPTL7, NDST2, MTERF3, CHPT1, ADAT3, MIR656, ADIPOR1, ARFRP1, WASHC3, ENKUR, TIGD1, EPOP,
CWC25, RNF144A, EXOSC7, MID1IP1, RPL4, FLAD1, COMMD3, MCM8, TRAP1, ARMC2, THAP5, SLC36A1, SDK1, PIGL, SLC35D3, NFE2, GTPBP10, FAH, PPP1R13L, DNLZ, FAM162B, GPSM2, MRPS18A, OR2W5, ADGRF4,
RRP9, FOXH1, GARS1, CEP295, SEC61A2, RBL1, HOXB9, CYRIB, MEAK7, EOLA2, PAPSS1, GGPS1, IPCEF1, RBM12B, IGF2BP3, PRSS38, PRPF40A, LINC01547, PPFIBP2, LRFN4, SF1, SAYSD1, FLVCR1-DT, PKDREJ, SLC49A3,
ATAD2, OLA1, TBC1D10B, MRPL40, PRKAR2A, ORC5, PAIP1, SMCR8, NFX1, TRAPPC5, MAGI3, KCND2, EIF3E, C19orf53, ASL, PPP1R8, PCDHGA6, POLR3G, ATP5PB, SLED1, SNHG3, OSBPL6, MIR4678, MARK2, UBE2C,
MYNN, HYI, LOC642852, PSORS1C2, CMTM7, SELENOI, RSRC2, CR1L, KRTAP2-4, COPG1, TCP11L1, ASB16-AS1, ARHGAP27, LRRC28, IDH1, SPACA9, MPDU1, PTPN13, LINC00160, COLGALT2, CDKL2, C2orf69, SF3A1, TM9SF4, GEMIN8,
MIR1469, PCM1, B3GALT4, PTER, SLC6A8, KCNG3, CADM4, FBN3, DUX4, NOC2L, FLJ42351, ANKRD39, RAB11FIP3, NDUFA2, MTR, PRRT4, PCDHGA4, C9orf43, TTPAL, PDGFA, PPM1G, EIF3K, LOC641746, MRPS35, SHISAL2A,
FAM20B, LOC440434, LMF2, CKAP2, FNTA, ADK, KLC1, KDM5B, INSRR, MRFAP1L1, BTF3, ADSS2, JPT2, TMEM256, CPQ, MBD3, ALYREF, POLR2J, CEP70, INTS10, MLEC, PLA2G6, LIME1, SLC38A5, BCL2L1,
C20orf173, VPS50, MIR451B, BAGE, GPR183, MIPOL1, SLC25A31, CLN8, MGAT1, MYORG, SFT2D3, CNDP2, IGFBP4, MALAT1, IFT46, B3GALT6, PRELID1, SMC2, C20orf203, SNORA70C, ARFGEF2, PRORP, TRIM47, RNPC3, BRCA2,
DUSP5P1, C9orf152, EXD3, TBX6, SDCCAG8, SNAR-A7, TMEM221, IQCB1, FCF1, LOC100130950, ELAVL3, LOC283922, ADAT1, TMEM14C, RAB35, FAM114A2, PODXL, TMEM95, C1orf159, PFKFB2, PGM2L1, SLC12A6, TGS1, MIR638, PCK2,
KIF2A, CNOT3, ACTL6A, RABIF, ALAD, BRWD1-AS1, TUT1, TSPAN31, GINS1, RPL18A, MARS1, TPMT, TBCA, NR4A2, PIAS1, LOC100288846, MIR497HG, H2AC11, GLIPR1L1, C21orf58, LRSAM1, TRMT112, FCHO2, CCNB2, NFIC,
PLEKHA5, PKD1, MIR19B1, RAB30, FLNC, TMEM184A, DNASE1, FMNL3, TMED10, EPRS1, LRRC37BP1, GTSF1, EEIG1, APOD, THOC1, NUDT3, ARHGAP11B, SKI, MAP2K7, BEST4, RAP1B, FBXO24, PPAN, HNRNPF, CUL2,
CHL1, CPEB1, STEAP3, PLEKHB2, RNASET2, AGRN, NEK9, INTS6L, SAXO4, CBR1, SOD1, TERT, CEP162, DGAT2, SHPK, SNRPD2, PRPSAP1, MDP1, CILK1, GFOD1, PRPF4, LSM5, NIPAL1, PHF8, INTS8,
COXFA4, CRACR2B, TTC7A, IFI27L1, SYPL1, NMT2, EP400, POLR3GL, POMGNT1, SEPSECS, TCHP, SDHAP1, SLF2, SLC26A10P, CASKIN2, ASB5, ACSS2, DESI1, CD59, ERGIC2, FMC1, LSM12, TSPAN12, SYTL1, TFPI,
CYSRT1, PQBP1, SCARB2, RPUSD3, ST20-AS1, TRIM6, CDKN2D, MIR4309, SWAP70, ADGRB3, CUX1, EIF2B3, DMXL2, ARFIP2, RAP1GDS1, RAB11FIP1, LHFPL4, COP1, MMAB, IP6K2, CFL1P1, SLC75A1, PYGL, RALA, TULP2,
TNNT2, FBXL15, AFTPH, RPS26, EDARADD, CCDC134, KLHL15, CALM1, CDC5L, RPL37A, GAS2L2, CA13, NEFM, LOC100289361, EHD2, MRPS26, DUOX1, RIC1, ZNF22-AS1, RCOR3, PLK5, GNL3L, CCSER2, BRINP1, CD53,
HDGFL3, TCAF2, SMIM29, TNFRSF1A, APOBEC3D, CNNM4, RPL28, GTPBP2, PPP1R42, EPHA10, BIN3, DOP1A, TXLNA, UBA3, POLG2, KLF15, MIR4638, ARMC6, DEPTOR, MMP15, MRPL33, AHCTF1, SYT3, DNAJC25, RPL39L,
PRUNE1, PDE4A, SNX9, MLX, FOXD2, NUDT13, LOC375196, NR3C2, RABEP2, MAML3, OIP5-AS1, NASP, MTSS2, HBQ1, RAB34, MNS1, SLC37A4, DMAP1, TLNRD1, CPSF3, AAR2, TIPARP, KCTD11, IFT56, MTO1,
TMEM272, SCN5A, RFK, N4BP3, ODF2L, FNTB, DYNLL1, PTPN23, SEPTIN5, GUSBP11, SART3, PELI1, MARF1, BRAT1, PRKCQ, PDCL, ATXN3, LEO1, RPL32P3, RLF, TFAM, CXXC4, MIR4648, MC5R, INPP5D,
ADCK2, MIR4441, TYW1B, RNU5D-1, GMPR2, CCDC25, MEIS3, B9D2, CIDEA, AGO3, METTL23, ABCB8, SLC25A5-AS1, TCFL5, ICMT, ENKD1, NES, SPC24, LRRC71, C11orf68, SNORD105, ATP6V1F, KCNT2, PTCH2, MIGA2,
KIFAP3, FADS3, RP9P, FYTTD1, PET117, DCAF7, CARTPT, MIR3165, RPAIN, MIR17HG, MCM2, MARCHF3, RARS2, PCDHGA11, TTYH3, FOXRED2, MIR4470, POLR2C, ATP6AP2, SLC46A1, CEP78, RPAP3, CENPV, IFT22, INPPL1,
DESI2, COPRS, MTRNR2L1, PRC1, SYCP2, CPNE7, ADRM1, FBXL9P, PCDHGB4, SNORD59A, SNORD15A, NDUFAF3, MBLAC2, KRTAP6-2, CDCA4, RRM2, DDX20, RHOC, KATNA1, LMBRD1, AKAP8L, MAP3K11, ACO2, POU4F1, NAP1L5,
TIPRL, EIF4G3, OBSL1, TRIM68, ACTN1, CT45A6, RBMX2, CHST2, SPEN, DCAF10, CHMP1A, MOS, LRRC37A3, AFG2B, PIN1, NME2, ANKRD13C, TRIP12, LRP2, CIP2A, FGF21, DLG2, GNL3, RALGDS, ADGRG3,
KLF9, FIZ1, OPA1, AREG, TKFC, MEF2B, KCTD10, ZNF473CR, SERHL, CERS6, DECR2, BIRC3, CDKN2AIP, PPA1, RIDA, KRCC1, SEC61A1, DRG2, PIGM, HSPA14, YJU2, ARID4B, BIVM, RHOD, PTPN7,
TSPOAP1, SRP72, FASN, SYNC, SRSF1, MRPL23, TSPAN17, SEC24A, TCEA2, DNAJB14, PNPLA4, PRPS2, CEP85L, CLCN3, CSTF2T, SMAP1, MOB3A, LINC00574, HEATR1, ATP5MF-PTCD1, MYLIP, MLC1, NIPSNAP2, MCIDAS, FABP6,
JAG2, METTL8, SMIM11, SLF1, NCF2, SNORD45A, STOX1, SEPTIN10, KIAA1191, GID4, HSPA1L, TRMT61A, RNU4ATAC, AMZ1, MPRIP, STK11IP, RPS25, DHX15, RAB5B, CA8, TRIM62, SMARCC1, RBM3, RTN4, MYCL,
TUBGCP5, AUP1, PCDHA13, PBK, TP53TG1, DISP1, FAM220A, H3C3, ITGB3BP, RAD23A, CDCA8, NR2C1, KMT2D, AP3B2, HRC, FBXW8, FXR1, MIR3121, GRB2, SH3BP2, PACC1, INKA1, HOXC9, KNTC1, SKA3,
CATSPERZ, TRDMT1, TMSB4X, ITFG2, MAGED1, TSNAX, CHCHD4, LINS1, SLC39A13, MIR323A, SAAL1, SACM1L, RPS11, PURG, GEMIN5, KLF14, PRX, TSNARE1, ITPKC, TMEM63A, PPP1R12B, LSM6, DALRD3, CLOCK, COA6,
MTHFD1L, TMEM51, MED17, DDX31, KRT72, DNAAF5, CLUHP3, MLYCD, HEXIM2, ATCAY, SAMTOR, TECPR1, TMEM258, CBR4, SMAD5, MMP24, CDK12, DNAJB1, IREB2, PCDHA4, NFIL3, ELK3, ILRUN, GRWD1, LYPD4,
PCDHA1, PRORSD1P, RPS6KC1, PABPC1P2, ISL2, IGSF9, SPECC1L, TLR6, ATP8A2, SND1, TFE3, CEP63, FOXO1, LURAP1, REEP6, MIRLET7BHG, LINC01465, HINT2, LIN7B, FICD, MKRN2, DPP8, PCNP, KIAA0825, MIR9-3,
SEC14L4, SETD3, FGFR1OP2, MDM4, SCLT1, GPRC5A, CTHRC1, FANCI, GFER, CAPRIN1, STXBP3, BRD8, SH2B1, POMT2, PFDN4, MAB21L2, SDC3, AKT2, LRRC36, MIR451A, NR4A1, LIPC, PAGE5, GPR150, OXR1,
LOC100129924, PIP4P2, DMAC2L, LDAH, TFEB, AGPAT2, TBX1, AGGF1, TPPP3, IDI1, DHFR2, LINC00467, PSMD8, CFAP45, TTLL11, OR10AD1, ARRB2, DUSP23, H2AC4, FAM201A, PTDSS1, NDUFA12, MIMS1, PLA2G4B, FLJ36000,
SCAF1, PTPMT1, TTC12, LOC90246, SEMA3C, TEX28, TEDDM1, SCAMP1, NAA80, FEN1, NFXL1, NOS3, DPH3, NKX3-2, ATG13, OR6F1, GDPD1, MORN2, ACTR6, ADCYAP1, INAFM1, THAP9, MIR3684, HNRNPH2, PFKFB4
